Organism: Bos taurus
Source: Gene Ontology annotations
Aspect: biological process
Evidence codes: IBA biological aspect of ancestor; IEA electronic annotation; ISS sequence or structural similarity

Genes annotated directly (8):
- ACOT9 (acyl-CoA thioesterase 9): involved in, ISS
- ACSL3 (acyl-CoA synthetase long chain family member 3): involved in, IBA; IEA
- ACSL4 (acyl-CoA synthetase long chain family member 4): involved in, IBA
- CPT2 (carnitine palmitoyltransferase 2): involved in, IEA; ISS
- LOC512541 (acyl-CoA thioesterase 4-like): involved in, IBA
- SLC27A1 (solute carrier family 27 member 1): involved in, IBA
- SLC27A2 (solute carrier family 27 member 2): involved in, IBA; IEA
- SLC27A3 (solute carrier family 27 member 3): involved in, IBA; IEA

Genes annotated directly: involved in, IEA (12):
- ACSBG2 (acyl-CoA synthetase bubblegum family member 2)
- ACSL1 (acyl-CoA synthetase long chain family member 1)
- ACSL5 (acyl-CoA synthetase long chain family member 5)
- ACSL6 (acyl-CoA synthetase long chain family member 6)
- ACSM1 (acyl-CoA synthetase medium chain family member 1)
- CPT1A (carnitine palmitoyltransferase 1A)
- CYP1A1 (cytochrome P450 family 1 subfamily A member 1)
- LOC100297709 (patatin-like phospholipase domain containing 3)
- PNPLA3 (patatin like domain 3, 1-acylglycerol-3-phosphate O-acyltransferase)
- SLC27A4 (solute carrier family 27 member 4)
- SLC27A5 (solute carrier family 27 member 5)
- SLC27A6 (solute carrier family 27 member 6)

Further genes annotated to more specific terms (46):
CYP2B6 CYP2C282 LOC327709 CYP2C88 EPHX1 CYP2U1 PTGES3 MGST3 GPX1 GLYATL2 E1B8U6 DAGLB CYP2D6 LTC4S ACADL ALOX12B PLP1 AIG1 PLA2G4A CYP2C87 ALOX15B PTGR1 CYP2B39 ELOVL6 ALOX12E
ALOX12 CYP2C281 ELOVL5 PTGS1 PRXL2B ABCD3 LOC281806 ALOXE3 PLA2G2F HACL1 PTGS2 CYP2F1 ALOX15 CYP1B1 LOC783879 GPX4 CYP2E1 ACSBG1 CYP2C23 DAGLA ALOX5

GO term: long-chain fatty acid metabolic process
The chemical reactions and pathways involving a long-chain fatty acid. A long-chain fatty acid has an aliphatic tail containing 13 to 22 carbons.
Identifier: GO:0001676
Synonyms: long-chain fatty acid metabolism
Parent terms: is a fatty acid metabolic process
Child terms with annotated genes: arachidonate metabolic process (32); leukotriene B4 metabolic process (1); long-chain fatty acid catabolic process (3); long-chain fatty acid biosynthetic process (13); linoleic acid metabolic process (5); leukotriene A4 metabolic process (1); phytanic acid metabolic process (2); lipoxin A4 metabolic process (3)
